Invasive Lobular Breast Carcinoma
Homo sapiens, DisGeNET, all sources

UMLS: C0279565
Class: Neoplastic Process

Score 0.1 to 0.3 (3):
- CDH1 (cadherin 1)
- ERBB2 (erb-b2 receptor tyrosine kinase 2)
- ESR1 (estrogen receptor 1)

Score below 0.1, mostly text-mined (85):
TP53, CCND1, PGR, PIK3CA, AR, BRCA1, CTNNB1, CYP19A1, FGFR1, LMNA, PIK3CB, PIK3CD, PIK3CG, PTEN, ACTB, BAAT, CBFB, CCND2, CD44, CDKN1A, CDKN2A, CTLA4, DNMT1, DNMT3B, EGFR,
ETV6, FABP4, FGF3, FLNC, FMO2, FUS, GATA3, GLI1, FOXA1, HSD17B2, IGF1, IGF1R, INSR, ISL1, ITGAX, KIT, LIPE, MDM4, MSMB, MST1, MYC, NOS1, NOS2, NTRK3, PLIN1,
PRKCZ, PTGS2, SNAI1, SULT1E1, THRA, TIMP1, TP53BP2, UPK2, VEGFA, WNT11, HEMC, PSCA, NCOA3, AKR1C3, IRS2, NR1D1, CCL27, ESYT1, SULT4A1, FOXP1, CD274, EGFL7, PIPOX, WNT4, OTUD4,
ADAM33, TMPRSS13, LMLN, SCGB3A1, DNER, ANIB1, ARLN, MIR183, MIR375, H3P10
